Miyoshi muscular dystrophy 1
Caenorhabditis elegans, Alliance of Genome Resources disease annotations

A Miyoshi muscular dystrophy that has material basis in mutation in the DYSF gene on chromosome 2p13.

Identifier: DOID:0070199
Synonyms: Miyoshi myopathy 1; MMD1
Parent terms: is a autosomal recessive disease; is a Miyoshi muscular dystrophy
Evidence codes: IEA electronic annotation

Associated genes (1):
- fer-1 (C2 domain-containing protein;Sperm vesicle fusion protein fer-1): implicated via orthology, IEA based on DYSF (Hsa)
